GO term: facial nucleus development
Species: Mus musculus
Database: Gene Ontology annotations
Description: The process whose specific outcome is the progression of the facial nucleus over time, from its formation to the mature structure.
Identifier: GO:0021754
Parent terms: is a neural nucleus development; part of pons development
Aspect: biological process
Evidence codes: IMP mutant phenotype

Genes annotated directly (3):
- Hoxa1 (homeobox A1): acts upstream of or within, IMP (results in development of facio-acoustic preganglion complex) PMID:8102800
- Atf2 (activating transcription factor 2): involved in, IMP PMID:21533046
- Hoxb1 (homeobox B1): acts upstream of or within, IMP (results in development of facial nucleus) PMID:8898234
